Set: Herpetic keratitis
Species: Homo sapiens
Database: Enrichr library Rare Diseases AutoRIF ARCHS4 Predictions
Set type: genes associated with a disease
Resource: https://amp.pharm.mssm.edu/geneshot/

Genes (200):
STAT5A, NEURL3, MAP2K3, TNFAIP2, TNFAIP8, NIPAL4, IL10RA, ZNFX1, ARAP1, PLEKHO1, LAPTM5, MMP19, RASSF5, EFHD2, STXBP2, MAPKAPK2, LILRB3, PTPN1, NOD2, ICAM1, SIRPA, RHBDF2, SAMSN1, TMEM127, CYBA,
CCR5, HLA-E, PARP10, NINJ1, AP5B1, CCR1, IL1RN, THEMIS2, TCIRG1, TRAF1, ISG20, CD53, C1QC, STAT6, TRIM25, PARP14, LITAF, IFNGR2, HLA-A, NFKB1, NLRC5, IFI30, MSC, SIGLEC9, PIK3R5,
SOD2, OGFR, HLA-B, AOAH, PLEKHO2, IER3, HELZ2, PFKFB3, ACSL1, CASP5, VASP, C1QA, ACOD1, NCF1, SQOR, MAN2B1, ARRB2, GBP1, ADA2, LILRB2, STX11, TLR2, WAS, FCER1G, SUSD6,
IRAK2, ADGRE2, RIN3, ARID5A, STK40, HCK, NPL, TNFRSF1B, IL27, MGAT1, IL10, PPP1R18, RAB7B, CYTH1, PILRA, LAP3, SIGLEC1, GPR132, TLR8, CTSS, GMIP, VAV1, OAS1, ITGAX, FTL,
TICAM1, HCLS1, UNC93B1, SLAMF1, IL15RA, PML, FMNL1, NFKB2, LSP1, PLAUR, ZC3H12A, GRN, DRAM1, GPR84, RHOG, ELF4, PRKCD, LYN, PSAP, SLC2A6, CD68, ELL, TAP1, SOCS3, CEBPB,
SPI1, TOM1, FERMT3, C3AR1, CTSB, GRAMD1A, EMILIN2, IFIT3, CD163, LACTB, RNF19B, IRF9, SLC43A2, SOCS1, OAS2, EPSTI1, IFIH1, DHX58, SBNO2, GPSM3, TNFRSF14, CD274, IRF1, FCGRT, RELB,
RAPGEF1, CD40, CCL3L3, CCRL2, SLAMF7, SECTM1, NFKBIE, NCF2, OASL, MYO9B, IFI35, MX2, TYROBP, IRF5, CYTH4, EHD1, ADAM8, RSAD2, LILRA6, CTSH, SLC15A3, PTPN6, AMPD3, MOB3C, TYMP,
LGALS9, APOL3, CMPK2, CTSZ, C5AR1, PIM3, LCP2, TNF, OSCAR, LILRB4, IRF7, GBP2, CD4, MYO1G, RPS6KA1, TNIP1, HLA-DRB1, SRC, SPHK1, ADORA2A, BCL3, LILRB1, PIK3AP1, PARP12, LCP1
